# Primary immunodeficiency

Organism: Mus musculus
Source: miEAA, KEGG mature

microRNAs (73):
- mmu-let-7b-5p
- mmu-miR-101a-3p
- mmu-miR-10a-5p
- mmu-miR-10b-5p
- mmu-miR-1195
- mmu-miR-1199-5p
- mmu-miR-149-5p
- mmu-miR-155-5p
- mmu-miR-15a-5p
- mmu-miR-16-5p
- mmu-miR-181b-5p
- mmu-miR-1896
- mmu-miR-190a-5p
- mmu-miR-199a-5p
- mmu-miR-19b-3p
- mmu-miR-1b-3p
- mmu-miR-203-3p
- mmu-miR-2139
- mmu-miR-216b-5p
- mmu-miR-24-3p
- mmu-miR-3068-5p
- mmu-miR-3077-3p
- mmu-miR-3078-5p
- mmu-miR-3081-3p
- mmu-miR-3087-3p
- mmu-miR-3089-5p
- mmu-miR-30b-5p
- mmu-miR-3106-5p
- mmu-miR-3108-5p
- mmu-miR-3110-5p
- mmu-miR-329-3p
- mmu-miR-339-5p
- mmu-miR-342-3p
- mmu-miR-3470a
- mmu-miR-3470b
- mmu-miR-3471
- mmu-miR-3475-3p
- mmu-miR-362-3p
- mmu-miR-363-5p
- mmu-miR-377-3p
- mmu-miR-425-5p
- mmu-miR-431-5p
- mmu-miR-466d-5p
- mmu-miR-466h-5p
- mmu-miR-466i-5p
- mmu-miR-466j
- mmu-miR-466k
- mmu-miR-466l-5p
- mmu-miR-466m-5p
- mmu-miR-466n-5p
- mmu-miR-5108
- mmu-miR-5114
- mmu-miR-5125
- mmu-miR-5129-5p
- mmu-miR-5133
- mmu-miR-5135
- mmu-miR-541-5p
- mmu-miR-546
- mmu-miR-665-3p
- mmu-miR-669a-5p
- mmu-miR-669e-5p
- mmu-miR-669f-5p
- mmu-miR-669l-5p
- mmu-miR-669m-5p
- mmu-miR-669p-5p
- mmu-miR-706
- mmu-miR-742-3p
- mmu-miR-743a-3p
- mmu-miR-743b-3p
- mmu-miR-758-3p
- mmu-miR-764-5p
- mmu-miR-770-3p
- mmu-miR-804
